Organism: Candida parapsilosis CDC317
Source: Gene Ontology annotations
Aspect: cellular component
Evidence codes: IEA electronic annotation

Genes annotated directly (3):
- NUP84 (Nup84p): located in, IEA
- CPAR2_206520 (uncharacterized protein): located in, IEA
- CPAR2_600670 (uncharacterized protein): located in, IEA

GO term: mitotic nuclear bridge midzone membrane domain
A nuclear membrane part at the midzone of the mitotic nuclear bridge. The midzone forms a bulge that is enriched in nuclear pores that lack baskets.
Identifier: GO:0140599
Parent terms: is a cellular anatomical structure; part of mitotic nuclear bridge midzone
